Disease: neuronopathy, distal hereditary motor, type 5C
Species: Homo sapiens
Database: GenCC gene-disease validity submissions
Identifier: MONDO:0030860

Genes (1):
- BSCL2 (BSCL2 lipid droplet biogenesis associated, seipin): strong (autosomal dominant, Labcorp Genetics (formerly Invitae)) PMID:11389484 PMID:14981520; strong (autosomal dominant, PanelApp Australia) PMID:11479539 PMID:14981520
